Organism: Homo sapiens
Source: Human Phenotype Ontology gene annotations

Genes with this phenotype in their diseases (1):
- FDFT1 (farnesyl-diphosphate farnesyltransferase 1): squalene synthase deficiency (OMIM:618156, 2/2)

Phenotype: Increased circulating farnesol concentration
An elevated level of farnesol in the blood circulation.
Identifier: HP:0033083
Parent terms: is a Abnormal circulating lipid concentration
